negative regulation of peptidyl-threonine phosphorylation
Bos taurus, Gene Ontology annotations

Any process that decreases the frequency, rate or extent of peptidyl-threonine phosphorylation. Peptidyl-threonine phosphorylation is the phosphorylation of peptidyl-threonine to form peptidyl-O-phospho-L-threonine.

Identifier: GO:0010801
Parent terms: is a negative regulation of protein phosphorylation; is a regulation of peptidyl-threonine phosphorylation
Regulates: negatively regulates peptidyl-threonine phosphorylation
Aspect: biological process
Evidence codes: ISS sequence or structural similarity

Genes annotated directly (1):
- DMTN (dematin actin binding protein): involved in, ISS
